# D-263MG

Organism: Homo sapiens
Source: Harmonizome dataset GDSC Cell Line Gene Expression Profiles
Set type: cell line
Association: gene-cell line associations by differential expression of gene across cell lines
Measurement: gene expression by microarray

High expression (133):
- DRG2 (developmentally regulated GTP binding protein 2)
- SART1 (spliceosome associated factor 1, recruiter of U4/U6.U5 tri-snRNP)
- FLII (FLII actin remodeling protein)
- SF3B2 (splicing factor 3b subunit 2)
- HTR1F (5-hydroxytryptamine receptor 1F)
- GRIA3 (glutamate ionotropic receptor AMPA type subunit 3)
- IL19 (interleukin 19)
- CD248 (CD248 molecule)
- NTAN1 (N-terminal asparagine amidase)
- ARL2 (ARF like GTPase 2)
- MSR1 (macrophage scavenger receptor 1)
- STEAP3 (STEAP3 metalloreductase)
- RTL8C (retrotransposon Gag like 8C)
- GOLGA7 (golgin A7)
- COL6A2 (collagen type VI alpha 2 chain)
- DRC3 (dynein regulatory complex subunit 3)
- GABRB2 (gamma-aminobutyric acid type A receptor subunit beta2)
- DCN (decorin)
- MMP2 (matrix metallopeptidase 2)
- ADGRA2 (adhesion G protein-coupled receptor A2)
- NECAP2 (NECAP endocytosis associated 2)
- TOP3A (DNA topoisomerase III alpha)
- BAP1 (BRCA1 associated deubiquitinase 1)
- SIGLEC15 (sialic acid binding Ig like lectin 15)
- FOXF2 (forkhead box F2)
- TATDN2 (TatD DNase domain containing 2)
- MAGED2 (MAGE family member D2)
- GREM2 (gremlin 2, DAN family BMP antagonist)
- GPATCH3 (G-patch domain containing 3)
- FAP (fibroblast activation protein alpha)
- PIH1D1 (PIH1 domain containing 1)
- SYF2 (SYF2 pre-mRNA splicing factor)
- COL16A1 (collagen type XVI alpha 1 chain)
- TDO2 (tryptophan 2,3-dioxygenase)
- BANF1 (barrier to autointegration nuclear assembly factor 1)
- UTP14A (UTP14A small subunit processome component)
- SLC6A7 (solute carrier family 6 member 7)
- NPRL2 (NPR2 like, GATOR1 complex subunit)
- LALBA (lactalbumin alpha)
- GPS2 (G protein pathway suppressor 2)
- UBE2D4 (ubiquitin conjugating enzyme E2 D4)
- COL1A1 (collagen type I alpha 1 chain)
- CDC37 (cell division cycle 37, HSP90 cochaperone)
- CH25H (cholesterol 25-hydroxylase)
- ZNF358 (zinc finger protein 358)
- FLNA (filamin A)
- NAGK (N-acetylglucosamine kinase)
- COL6A1 (collagen type VI alpha 1 chain)
- GPM6A (glycoprotein M6A)
- RELA (RELA proto-oncogene, NF-kB subunit)
- TADA3 (transcriptional adaptor 3)
- TMEM109 (transmembrane protein 109)
- SH3GL1 (SH3 domain containing GRB2 like 1, endophilin A2)
- LRRC47 (leucine rich repeat containing 47)
- FBLN5 (fibulin 5)
- DPM2 (dolichyl-phosphate mannosyltransferase subunit 2, regulatory)
- MXRA8 (matrix remodeling associated 8)
- SLC20A2 (solute carrier family 20 member 2)
- FAM168A (family with sequence similarity 168 member A)
- ARPC4 (actin related protein 2/3 complex subunit 4)
- TACC1 (transforming acidic coiled-coil containing protein 1)
- DNTTIP2 (deoxynucleotidyltransferase terminal interacting protein 2)
- PLXDC1 (plexin domain containing 1)
- UGGT1 (UDP-glucose glycoprotein glucosyltransferase 1)
- THBS2 (thrombospondin 2)
- CTSO (cathepsin O)
- ACTG2 (actin gamma 2, smooth muscle)
- FIBP (FGF1 intracellular binding protein)
- FAM89B (family with sequence similarity 89 member B)
- DERL2 (derlin 2)
- HSPB3 (heat shock protein family B (small) member 3)
- CCDC85B (coiled-coil domain containing 85B)
- EMC1 (ER membrane protein complex subunit 1)
- SECTM1 (secreted and transmembrane 1)
- CAPZB (capping actin protein of muscle Z-line subunit beta)
- THADA (THADA armadillo repeat containing)
- LMOD1 (leiomodin 1)
- CNIH3 (cornichon family AMPA receptor auxiliary protein 3)
- TMEM115 (transmembrane protein 115)
- SEC13 (SEC13 homolog, nuclear pore and COPII component)
- COLEC12 (collectin subfamily member 12)
- SYNC (syncoilin, intermediate filament protein)
- POLR2G (RNA polymerase II subunit G)
- PTPN21 (protein tyrosine phosphatase non-receptor type 21)
- PDGFRB (platelet derived growth factor receptor beta)
- CRYBA4 (crystallin beta A4)
- NFIX (nuclear factor I X)
- PCDHA10 (protocadherin alpha 10)
- PDGFRA (platelet derived growth factor receptor alpha)
- CLPTM1 (CLPTM1 regulator of GABA type A receptor forward trafficking)
- COL6A3 (collagen type VI alpha 3 chain)
- FAM50A (family with sequence similarity 50 member A)
- RIN1 (Ras and Rab interactor 1)
- DDX3Y (DEAD-box helicase 3 Y-linked)
- SNU13 (small nuclear ribonucleoprotein 13)
- COL5A3 (collagen type V alpha 3 chain)
- CTSK (cathepsin K)
- DPT (dermatopontin)
- CST8 (cystatin 8)
- VPS37C (VPS37C subunit of ESCRT-I)
- RUVBL2 (RuvB like AAA ATPase 2)
- OGG1 (8-oxoguanine DNA glycosylase)
- BACE1 (beta-secretase 1)
- AMT (aminomethyltransferase)
- DHX8 (DEAH-box helicase 8)
- DDX27 (DEAD-box helicase 27)
- LTBP1 (latent transforming growth factor beta binding protein 1)
- ELOA (elongin A)
- LUM (lumican)
- MFAP2 (microfibril associated protein 2)
- PLEKHM2 (pleckstrin homology and RUN domain containing M2)
- WDR46 (WD repeat domain 46)
- SNED1 (sushi, nidogen and EGF like domains 1)
- DEAF1 (DEAF1 transcription factor)
- LRRC2 (leucine rich repeat containing 2)
- TVP23B (trans-golgi network vesicle protein 23 homolog B)
- KLHL20 (kelch like family member 20)
- PLPPR4 (phospholipid phosphatase related 4)
- SZT2 (SZT2 subunit of KICSTOR complex)
- GNAI3 (G protein subunit alpha i3)
- EXTL2 (exostosin like glycosyltransferase 2)
- LRRC32 (leucine rich repeat containing 32)
- INTS5 (integrator complex subunit 5)
- UBE2G2 (ubiquitin conjugating enzyme E2 G2)
- MUS81 (MUS81 structure-specific endonuclease subunit)
- PARVA (parvin alpha)
- RAB11FIP5 (RAB11 family interacting protein 5)
- AK5 (adenylate kinase 5)
- EN1 (engrailed homeobox 1)
- FTSJ3 (FtsJ RNA 2'-O-methyltransferase 3)
- NUDC (nuclear distribution C, dynein complex regulator)
- IDH3G (isocitrate dehydrogenase (NAD(+)) 3 non-catalytic subunit gamma)
- EIF4EBP1 (eukaryotic translation initiation factor 4E binding protein 1)

Low expression (116):
- RBM7 (RNA binding motif protein 7)
- CASP2 (caspase 2)
- EBP (EBP cholestenol delta-isomerase)
- IPO8 (importin 8)
- PMAIP1 (phorbol-12-myristate-13-acetate-induced protein 1)
- BPESC1 (blepharophimosis, epicanthus inversus and ptosis candidate 1)
- COX6C (cytochrome c oxidase subunit 6C)
- AEN (apoptosis enhancing nuclease)
- UBE2K (ubiquitin conjugating enzyme E2 K)
- NUP210 (nucleoporin 210)
- CHD1 (chromodomain helicase DNA binding protein 1)
- ERMP1 (endoplasmic reticulum metallopeptidase 1)
- RAB11FIP1 (RAB11 family interacting protein 1)
- HMGCR (3-hydroxy-3-methylglutaryl-CoA reductase)
- AZIN1 (antizyme inhibitor 1)
- PIGA (phosphatidylinositol glycan anchor biosynthesis class A)
- PDIA6 (protein disulfide isomerase family A member 6)
- MED14 (mediator complex subunit 14)
- CFTR (CF transmembrane conductance regulator)
- EBAG9 (estrogen receptor binding site associated antigen 9)
- CARF (calcium responsive transcription factor)
- DIDO1 (death inducer-obliterator 1)
- HMGB3P1 (high mobility group box 3 pseudogene 1)
- METTL16 (methyltransferase 16, RNA N6-adenosine)
- LRP8 (LDL receptor related protein 8)
- TRAF6 (TNF receptor associated factor 6)
- ZNF208 (zinc finger protein 208)
- ATP11A (ATPase phospholipid transporting 11A)
- TAF4 (TATA-box binding protein associated factor 4)
- RBM12B (RNA binding motif protein 12B)
- PREB (prolactin regulatory element binding)
- ZMYM5 (zinc finger MYM-type containing 5)
- FAABTP (fatty acid amide binding transmembrane protein)
- PIGN (phosphatidylinositol glycan anchor biosynthesis class N)
- GSTT1 (glutathione S-transferase theta 1)
- MPZL2 (myelin protein zero like 2)
- CSF2RA (colony stimulating factor 2 receptor subunit alpha)
- MMP15 (matrix metallopeptidase 15)
- PIAS1 (protein inhibitor of activated STAT 1)
- RFX7 (regulatory factor X7)
- TXNL4A (thioredoxin like 4A)
- PHKA2 (phosphorylase kinase regulatory subunit alpha 2)
- DPY19L1P1 (DPY19L1 pseudogene 1)
- HDHD3 (haloacid dehalogenase like hydrolase domain containing 3)
- STAU2 (staufen double-stranded RNA binding protein 2)
- PTBP3 (polypyrimidine tract binding protein 3)
- MLLT10 (MLLT10 histone lysine methyltransferase DOT1L cofactor)
- ACP1 (acid phosphatase 1)
- HSPA6 (heat shock protein family A (Hsp70) member 6)
- SLBP (stem-loop histone mRNA binding protein)
- SSTR5 (somatostatin receptor 5)
- DUS4L (dihydrouridine synthase 4 like)
- TTC12 (tetratricopeptide repeat domain 12)
- GNA13 (G protein subunit alpha 13)
- HPS6 (HPS6 biogenesis of lysosomal organelles complex 2 subunit 3)
- PRPF6 (pre-mRNA processing factor 6)
- E2F8 (E2F transcription factor 8)
- OSBPL2 (oxysterol binding protein like 2)
- ZBTB39 (zinc finger and BTB domain containing 39)
- KLF3 (KLF transcription factor 3)
- LINS1 (lines homolog 1)
- FDFT1 (farnesyl-diphosphate farnesyltransferase 1)
- PHLPP2 (PH domain and leucine rich repeat protein phosphatase 2)
- CNOT6 (CCR4-NOT transcription complex subunit 6)
- SUPT20H (SPT20 homolog, SAGA complex component)
- VPS4B (vacuolar protein sorting 4 homolog B)
- MED18 (mediator complex subunit 18)
- CENPA (centromere protein A)
- ACSL6 (acyl-CoA synthetase long chain family member 6)
- FBP1 (fructose-bisphosphatase 1)
- BTRC (beta-transducin repeat containing E3 ubiquitin protein ligase)
- CRHR2 (corticotropin releasing hormone receptor 2)
- JAG2 (jagged canonical Notch ligand 2)
- USP3 (ubiquitin specific peptidase 3)
- AADAC (arylacetamide deacetylase)
- DDX3X (DEAD-box helicase 3 X-linked)
- WWP1 (WW domain containing E3 ubiquitin protein ligase 1)
- SNX10 (sorting nexin 10)
- RCHY1 (ring finger and CHY zinc finger domain containing 1)
- ELAVL3 (ELAV like RNA binding protein 3)
- ZNF652 (zinc finger protein 652)
- ODC1 (ornithine decarboxylase 1)
- PPP1R14D (protein phosphatase 1 regulatory inhibitor subunit 14D)
- YAF2 (YY1 associated factor 2)
- PPP1CB (protein phosphatase 1 catalytic subunit beta)
- LYPLA1 (lysophospholipase 1)
- H2BC4 (H2B clustered histone 4)
- ABLIM1 (actin binding LIM protein 1)
- USP14 (ubiquitin specific peptidase 14)
- YTHDF1 (YTH N6-methyladenosine RNA binding protein F1)
- ARIH1 (ariadne RBR E3 ubiquitin protein ligase 1)
- F11R (F11 receptor)
- ARFGEF1 (ARF guanine nucleotide exchange factor 1)
- TMOD3 (tropomodulin 3)
- TERF1 (telomeric repeat binding factor 1)
- FUBP1 (far upstream element binding protein 1)
- PRPH (peripherin)
- SNRPA1 (small nuclear ribonucleoprotein polypeptide A')
- SHMT1 (serine hydroxymethyltransferase 1)
- RGS1 (regulator of G protein signaling 1)
- SAP30L (SAP30 like)
- CYP24A1 (cytochrome P450 family 24 subfamily A member 1)
- NPEPPS (aminopeptidase puromycin sensitive)
- LEFTY2 (left-right determination factor 2)
- TBCA (tubulin folding cofactor A)
- KDM6A (lysine demethylase 6A)
- POLR3K (RNA polymerase III subunit K)
- KLHL3 (kelch like family member 3)
- ASH1L (ASH1 like histone lysine methyltransferase)
- SUZ12 (SUZ12 polycomb repressive complex 2 subunit)
- ZNF749 (zinc finger protein 749)
- SPAST (spastin)
- CCL21 (C-C motif chemokine ligand 21)
- MAPK13 (mitogen-activated protein kinase 13)
- RANBP6 (RAN binding protein 6)
- RAD21 (RAD21 cohesin complex component)
